Phenotype: caudal tuberculum
Species: Danio rerio
Database: ZFIN single-gene phenotypes, by affected structure or process
Description: Brain structure which is part of the diencephalon and is larger than the dorsal thalamus and ventral thalamus. From Neuroanatomy of the Zebrafish Brain.
Identifier: ZFA:0000633
Synonyms: posterior tubercle; posterior tuberculum
Parent terms: is a anatomical entity; is a multi-tissue structure; part of diencephalon
Child terms with annotated genes: corpus mamillare (1); periventricular nucleus of caudal tuberculum (1); paraventricular organ (5)
Aspect: zebrafish anatomy

Genes whose perturbation gives this phenotype (24):
- adgrl3.1 (adhesion G protein-coupled receptor L3.1): (neuron disorganized) AB/EKW + MO1-adgrl3.1 ZDB-PUB-120418-4; (dopaminergic neuron decreased amount) AB/EKW + MO1-adgrl3.1 ZDB-PUB-120418-4; (dopaminergic neuron mislocalised) AB/EKW + MO1-adgrl3.1 ZDB-PUB-120418-4
- arnt2 (aryl hydrocarbon receptor nuclear translocator 2): (dopaminergic neuron decreased amount) arnt2<m1055/m1055> ZDB-PUB-090302-11; (dopaminergic neuron decreased amount) WT + MO3-arnt2 ZDB-PUB-090302-11; (neurosecretory neuron decreased amount) arnt2<m1055/m1055> ZDB-PUB-090302-11
- atp13a2 (ATPase cation transporting 13A2): (dopaminergic neuron decreased amount) atp13a2<nii1/nii1> ZDB-PUB-200613-9
- bsx (brain specific homeobox): (ventral region absent) bsx<m1376/m1376> ZDB-PUB-200626-3
- cdnf (cerebral dopamine neurotrophic factor): (decreased amount) cdnf<hki3/hki3> ZDB-PUB-200708-23; (GABAergic neuron decreased amount) cdnf<hki3/hki3> ZDB-PUB-200708-23
- dla (deltaA): (morphology) dla<hi781Tg> ZDB-PUB-101222-13
- dld (deltaD): (morphology) dld<tr233/tr233> ZDB-PUB-101222-13
- fezf2 (FEZ family zinc finger 2): (physical object quality) fezf2<m808/m808> + MO2-fezf2 + MO3-fezf2 ZDB-PUB-071125-9
- gba1 (glucosylceramidase beta 1): (dopaminergic neuron decreased amount) gba1<sh391/sh391> (TL) ZDB-PUB-150918-13
- gdnfa (glial cell derived neurotrophic factor a): (decreased distribution) gdnfa<ot218/ot218>; ot80Tg (AB) ZDB-PUB-200626-10; (decreased amount) gdnfa<ot218/ot218>; ot80Tg (AB) ZDB-PUB-200626-10
- id3 (inhibitor of DNA binding 3): (has fewer parts of type dopaminergic neuron) WT + MO1-id3 ZDB-PUB-101115-13
- med12 (mediator complex subunit 12): (absent) med12<y82/y82> ZDB-PUB-180314-2
- mib1 (MIB E3 ubiquitin protein ligase 1): (morphology) mib1<ta52b/ta52b> ZDB-PUB-101222-13
- nr4a2a (nuclear receptor subfamily 4, group A, member 2a): (adrenergic neuron decreased amount) WT + MO2-nr4a2a ZDB-PUB-080722-25; (dopaminergic neuron decreased amount) nr4a2a<ot511/ot511>; ot80Tg ZDB-PUB-241014-1
- nr4a2b (nuclear receptor subfamily 4, group A, member 2b): (adrenergic neuron decreased amount) WT + MO2-nr4a2b ZDB-PUB-080722-25
- ntrk2b (neurotrophic tyrosine kinase, receptor, type 2b): (ventral region absent) WT + MO2-ntrk2b ZDB-PUB-190216-5
- otpa (orthopedia homeobox a): (dopaminergic neuron decreased amount) otpa<m866/m866> (AB) ZDB-PUB-070513-14; (decreased amount) otpa<m866/m866>; wz01Tg ZDB-PUB-170119-15; (increased amount) otpa<m866/m866> ZDB-PUB-170119-15; 2 more
- park7 (parkinson protein 7): (dopaminergic neuron decreased amount) park7<zf3397/zf3397> ZDB-PUB-200830-6
- parla (presenilin associated, rhomboid-like a): (dopaminergic neuron dead) ot80Tg + MO1-parla ZDB-PUB-120418-1; (dopaminergic neuron disheveled) ot80Tg + MO1-parla ZDB-PUB-120418-1
- parlb (presenilin associated, rhomboid-like b): (dopaminergic neuron decreased amount) ot80Tg + MO1-parlb ZDB-PUB-120418-1; (dopaminergic neuron dead) ot80Tg + MO1-parlb ZDB-PUB-120418-1; (dopaminergic neuron disheveled) ot80Tg + MO1-parlb ZDB-PUB-120418-1
- per1b (period circadian clock 1b): (dopaminergic neuron disorganized) per1b<sus001Tg/sus001Tg> ZDB-PUB-150213-3; (has fewer parts of type dopaminergic neuron) per1b<sus001Tg/sus001Tg> ZDB-PUB-150213-3
- pink1 (PTEN induced kinase 1): (dopaminergic neuron decreased amount) pink1<zf3398/zf3398> ZDB-PUB-200830-6; (dopaminergic neuron disheveled) ot80Tg + MO4-pink1 ZDB-PUB-120418-1; (dopaminergic neuron decreased amount) pink1<sh397/sh397> ZDB-PUB-210325-6; 3 more
- prkn (parkin RBR E3 ubiquitin protein ligase): (dopaminergic neuron decreased amount) WT + MO1-prkn + MO2-prkn ZDB-PUB-090518-12
- sim1a (SIM bHLH transcription factor 1a): (dopaminergic neuron decreased amount) WT + MO2-sim1a ZDB-PUB-090302-11; (neurosecretory neuron decreased amount) WT + MO2-sim1a ZDB-PUB-090302-11

Further genes annotated to more specific terms (4):
- lrrk2 (leucine-rich repeat kinase 2)
- manf (mesencephalic astrocyte-derived neurotrophic factor)
- th2 (tyrosine hydroxylase 2)
- maoa (monoamine oxidase a)
